Ultraconserved region 339 modulation of tumor suppressor microRNAs in cancer
Homo sapiens, miEAA, miRPathDB WikiPathways mature

microRNAs (7):
hsa-miR-15a-5p, hsa-miR-200a-3p, hsa-miR-25-3p, hsa-miR-30a-5p, hsa-miR-30b-5p, hsa-miR-34a-5p, hsa-miR-5197-5p
